Gene set: Hypopigmentation-immunodeficiency disease
Species: Homo sapiens
Database: Enrichr library DisGeNET
Set type: genes associated with a disease
Resource: https://www.disgenet.org

Genes (10):
- AP3B1 (adaptor related protein complex 3 subunit beta 1)
- FCGR3A (Fc gamma receptor IIIa)
- FCGR3B (Fc gamma receptor IIIb)
- HPS1 (HPS1 biogenesis of lysosomal organelles complex 3 subunit 1)
- MLPH (melanophilin)
- MYO5A (myosin VA)
- NCR3 (natural cytotoxicity triggering receptor 3)
- RAB27A (RAB27A, member RAS oncogene family)
- RAB27B (RAB27B, member RAS oncogene family)
- VPS39 (VPS39 subunit of HOPS complex)
